Organism: Homo sapiens
Source: MSigDB 2026.2.Hs, GO biological process

Members (9):
- WASL (WASP like actin nucleation promoting factor)
- SPIRE1 (spire type actin nucleation factor 1)
- AIF1 (allograft inflammatory factor 1)
- FMN1 (formin 1)
- SPIRE2 (spire type actin nucleation factor 2)
- FSCN1 (fascin actin-bundling protein 1)
- FMN2 (formin 2)
- USH1C (USH1 protein network component harmonin)
- ESPN (espin)

Gene set: GOBP_PARALLEL_ACTIN_FILAMENT_BUNDLE_ASSEMBLY
parallel actin filament bundle assembly
Exact source: GO:0030046
